Organism: Homo sapiens
Source: Harmonizome dataset DISEASES Text-mining Gene-Disease Association Evidence Scores
Set type: disease
Association: gene-disease associations from automated text-mining of biomedical literature
Measurement: association by text-mining

Genes (113):
- SNRNP70 (small nuclear ribonucleoprotein U1 subunit 70)
- HNRNPDL (heterogeneous nuclear ribonucleoprotein D like)
- SNRPA (small nuclear ribonucleoprotein polypeptide A)
- HNRNPC (heterogeneous nuclear ribonucleoprotein C)
- HSPG2 (heparan sulfate proteoglycan 2)
- RNASEH2A (ribonuclease H2 subunit A)
- TRAV38-2DV8 (T cell receptor alpha variable 38-2/delta variable 8)
- TRIM21 (tripartite motif containing 21)
- CENPB (centromere protein B)
- GTF2F1 (general transcription factor IIF subunit 1)
- RO60 (Ro60, Y RNA binding protein)
- HNRNPA2B1 (heterogeneous nuclear ribonucleoprotein A2/B1)
- CD79A (CD79a molecule)
- KPTN (kaptin, actin binding protein)
- HARS1 (histidyl-tRNA synthetase 1)
- HNRNPA1 (heterogeneous nuclear ribonucleoprotein A1)
- HNRNPD (heterogeneous nuclear ribonucleoprotein D)
- CD4 (CD4 molecule)
- H2AC14 (H2A clustered histone 14)
- H2AC7 (H2A clustered histone 7)
- H2AZ2 (H2A.Z variant histone 2)
- H2AB2 (H2A.B variant histone 2)
- H2AB1 (H2A.B variant histone 1)
- MACROH2A2 (macroH2A.2 histone)
- H2AC12 (H2A clustered histone 12)
- H2AJ (H2A.J histone)
- H2AC17 (H2A clustered histone 17)
- IFNG (interferon gamma)
- H2AC4 (H2A clustered histone 4)
- H2AC8 (H2A clustered histone 8)
- H2AC11 (H2A clustered histone 11)
- FBN1 (fibrillin 1)
- HNRNPA3 (heterogeneous nuclear ribonucleoprotein A3)
- MACROH2A1 (macroH2A.1 histone)
- LAIR1 (leukocyte associated immunoglobulin like receptor 1)
- RPL7 (ribosomal protein L7)
- PTBP1 (polypyrimidine tract binding protein 1)
- DSG1 (desmoglein 1)
- KTN1 (kinectin 1)
- PRTN3 (proteinase 3)
- PLS1 (plastin 1)
- CACNA2D4 (calcium voltage-gated channel auxiliary subunit alpha2delta 4)
- TOP1 (DNA topoisomerase I)
- HACL2 (2-hydroxyacyl-CoA lyase 2)
- HNRNPL (heterogeneous nuclear ribonucleoprotein L)
- VWF (von Willebrand factor)
- HLA-A (major histocompatibility complex, class I, A)
- ACVRL1 (activin A receptor like type 1)
- ADD3 (adducin 3)
- CRP (C-reactive protein)
- ADAMTS13 (ADAM metallopeptidase with thrombospondin type 1 motif 13)
- HSPD1 (heat shock protein family D (Hsp60) member 1)
- PTBP2 (polypyrimidine tract binding protein 2)
- DSG3 (desmoglein 3)
- COIL (coilin)
- TNFRSF1B (TNF receptor superfamily member 1B)
- LATS1 (large tumor suppressor kinase 1)
- HLA-DRB1 (major histocompatibility complex, class II, DR beta 1)
- TNF (tumor necrosis factor)
- SSB (small RNA binding exonuclease protection factor La)
- HES4 (hes family bHLH transcription factor 4)
- THBD (thrombomodulin)
- ACE (angiotensin I converting enzyme)
- SLC22A6 (solute carrier family 22 member 6)
- HSPA8 (heat shock protein family A (Hsp70) member 8)
- RETNLB (resistin like beta)
- BMPR2 (bone morphogenetic protein receptor type 2)
- PCNA (proliferating cell nuclear antigen)
- SRGN (serglycin)
- CSNK2A1 (casein kinase 2 alpha 1)
- ACR (acrosin)
- PTGIR (prostaglandin I2 receptor)
- MPO (myeloperoxidase)
- IFNA1 (interferon alpha 1)
- CENPS (centromere protein S)
- H2AC20 (H2A clustered histone 20)
- H2AC19 (H2A clustered histone 19)
- H2AC18 (H2A clustered histone 18)
- PPBP (pro-platelet basic protein)
- PON1 (paraoxonase 1)
- APOH (apolipoprotein H)
- VDAC1 (voltage dependent anion channel 1)
- SP100 (SP100 nuclear body protein)
- H2BC26 (H2B clustered histone 26)
- H2BC18 (H2B clustered histone 18)
- H2BC1 (H2B clustered histone 1)
- H2BC5 (H2B clustered histone 5)
- H2BC9 (H2B clustered histone 9)
- FGF9 (fibroblast growth factor 9)
- H2BC7 (H2B clustered histone 7)
- H2BC4 (H2B clustered histone 4)
- SNRPD1 (small nuclear ribonucleoprotein D1 polypeptide)
- AZU1 (azurocidin 1)
- OR10A4 (olfactory receptor family 10 subfamily A member 4)
- IL6 (interleukin 6)
- DYNLT1 (dynein light chain Tctex-type 1)
- HLA-DQA1 (major histocompatibility complex, class II, DQ alpha 1)
- MMP3 (matrix metallopeptidase 3)
- S100A9 (S100 calcium binding protein A9)
- DEK (DEK proto-oncogene)
- MVK (mevalonate kinase)
- KLRB1 (killer cell lectin like receptor B1)
- IGHV3-30 (immunoglobulin heavy variable 3-30)
- IL2RA (interleukin 2 receptor subunit alpha)
- IFT122 (intraflagellar transport 122)
- CDIPT (CDP-diacylglycerol--inositol 3-phosphatidyltransferase)
- SELL (selectin L)
- IL2 (interleukin 2)
- IL1A (interleukin 1 alpha)
- LMNB1 (lamin B1)
- TNFRSF21 (TNF receptor superfamily member 21)
- YBX1 (Y-box binding protein 1)
- COLQ (collagen like tail subunit of asymmetric acetylcholinesterase)

Set: mixed connective tissue disease
A collagen disease that is considered an overlap of three diseases, systemic lupus erythematosus, scleroderma, and polymyositis with very high titers of circulating antinuclear antibody to a ribonucleoprotein antigen. (Human Disease Ontology, DOID_3492)
